Organism: Homo sapiens
Source: Enrichr library DisGeNET
Set type: genes associated with a disease
Resource: https://www.disgenet.org

Genes (60):
ACE ADIPOQ ADK ADNP AGT AGTR1 AIF1 APLNR APOA1 BCL2 BECN1 CD40 CHI3L1 CRMP1 CRP CTSB CTSG CX3CR1 CYBA CYBB DAPK2 DENR DNM1L F5 FGF2
GDNF GPR17 HFE HGF HNMT IFNB1 IGF2 IL17B IL1B IL20 IL6 LPL MDK MIR499A MPO MPZL2 MSI1 NES NOS3 PARG PDGFB PLAT PRKCH REN SACM1L
SIRT1 SLC19A1 SLC26A4 SORBS1 TBXAS1 THBD TNF TP53 UTRN VEGFA

Set: Brain Infarction
